PMC4615001 F2
Homo sapiens, Enrichr library PFOCR Pathways 2023

Study: PMC4615001
Set type: genes read from a pathway figure of a published paper
Resource: https://pfocr.wikipathways.org/

Genes (9):
DDX28, MRM2, MTG2, NSUN4, RBFA, SPG7, ERAL1, AFG3L2, MTG1
